# central nervous system morphogenesis (GO:0021551)

Organism: Drosophila melanogaster
Source: FlyEnrichr library GO Biological Process GeneRIF
Set type: genes linked to the term through PubMed papers that mention both

Genes (11):
- Dh31 (Diuretic hormone 31)
- hb (hunchback)
- spz3 (spatzle 3)
- barc (barricade)
- Ilp2 (Insulin-like peptide 2)
- AstA (Allatostatin A)
- N (Notch)
- comm (commissureless)
- Capa (Capability)
- PKD (Protein Kinase D)
- AMPKalpha (AMP-activated protein kinase alpha subunit)
